Set: muscle fibre
Species: Homo sapiens
Database: Harmonizome dataset TISSUES Text-mining Tissue Protein Expression Evidence Scores
Description: An elongated contractile cell that forms the muscles of the body. (BRENDA Tissue and Enzyme Source Ontology, BTO_0000888)
Set type: tissue
Association: protein-tissue associations from automated text-mining of biomedical literature
Measurement: association by text-mining

Genes (999):
DMD MYOD1 MYOG DNAH8 MSTN MYF5 MYBPC1 CS TPM1 DAG1 MYH6 INS UTRN MYF6 RYR1 TTN ACHE MUSK FBXO32 CAV3 MB DYSF CASQ1 BAG2 SGCA
PAX7 CACNA1S CASQ2 RAPSN IGF1 MTM1 MYH2 PYGM ZFPM1 PYGB PYGL LAMA2 NEB QDPR AKT1 BAG1 TNNT2 MYEF2 PFKM BCHE DNM2 MGAM ATP2A1 CAPN3 MYL12A
TPM2 IRS1 PABPN1 GAA GNE INSR PPARGC1A VCL SCN4A MYH1 PIK3C2A MYRF CALM3 CALM2 CALM1 SGCD CKM DES GLB1 PAX3 CALD1 SYNM UCP3 COLQ ITGA7
ATIC MYOT FKTN EMD MTOR MYLK TRDN PPARG MYH4 HK1 DMPK SYPL2 SGCG RYR3 SLC2A1 FN1 MYL2 CRYAB CHRNE MYL1 LAMB2 TNNT1 CHRNA4 DUX4L6 SSPN
SRF YIPF1 ACTA1 MYOZ1 CAST PVALB MEF2C FGF2 FOXO1 HADH TFAM AK1 NCAM1 FLNC CAPN2 ATP2A2 ACP3 TRIM63 TBC1D1 RPS6KB1 MCAT ENO3 ANKRD1 MDH2 ACTG1
MEF2A MYH7 CA3 MYOZ3 DUX4L8 PKLR PNMA2 TGFB1 TRIM72 MDH1 SOD2 NFAT5 PKM SPTB XIRP2 CHRNA1 ATP11A GOT2 LBX1 TBC1D4 SNTA1 MEF2D ACTC1 TPM3 ALPG
ALPL CFL2 ALPP ANK1 MYL3 FKRP CNTF ANKRD2 MBNL1 HDAC4 CAT FGF1 CALCA CAV1 CASP3 PLA2G1B SMN2 NFATC1 ACTN2 GFAP IGF2 IGFBP5 NRG1 HK2 LMNA
ACTB MLC1 HLA-B TNC TAC1 FST PGAM2 PPARD ETFDH CNBP PLN AMPD1 BIN1 NOTCH1 CD36 MYOZ2 CLCN1 GSN SIRT1 MYOM2 CHAT PPARA CALR AHNAK2 SNTB1
SRL DMRTA1 LPL TNNI3 LDHA CD44 OBSCN FABP3 COX4I1 SLC16A3 RYR2 AKT2 PGAM1 BAX BPGM TNNT3 GJA1 LEP APP CSRP3 SLC16A4 MET HSPA4 GAPDH DCN
STX4 PDZD8 CTSS MYH3 ACKR1 MYH8 TNF S100A1 SOX6 SMN1 VEGFA ALB MYLK2 NOS3 ACVR2B AHNAK GJA5 CTSB TMC4 STYXL2 PCNA VIP JUN NTF4 RPS6
TNNI2 CAV2 HSPB2 GPX1 GOT1 JMJD6 ELP1 NPS TNNI1 NPPA SIX1 AR MYH7B VDR NGF COL22A1 SNTB2 SLC2A4 CD34 POLG SGCZ TBX6 IDH2 SYP CTSD
SYNE1 MFN2 SGCB RING1 SLC25A4 FOXO3 PFN4 GJC1 NRF1 ERBB3 SRC MNX1 GPX5 LDB3 IL6 RAB10 IGFBP3 PAMR1 CD4 HSBP1P2 GH1 GPX4 EMC7 FHL1 ITPR3
IRS2 BNIP3 SCN3A HBA2 SGCE JSRP1 GUCY2C NPR1 POMT1 NES SELENON PFN2 SDC2 FKBP1A FRG1 PFN1 CELF1 SMYD1 ADAM12 RBM4 YARS2 PPIF FTH1 AGRN SLC2A11
MYO10 NTF3 ITPR1 ACTN1 ACACB IGF1R CKMT2 HADHA NFATC2 POMGNT1 NT5E OGDH PRIMA1 DTNB CKB CORO6 CD68 DECR1 MYBPC3 FTL RBM20 MYOM1 G6PD MMP2 HDAC9
TMSB4X FOS STK11 TRPC1 UNC45B GFPT1 RNF13 COPRS BDNF SIMC1 ACE CTSL EEF2 STXBP3 LCA10 SDHA HARS1 MYOCD KAT2B NID1 GYG1 ACTN4 VEGFB CKMT1B ATOH8
HIF1A CA2 SMYD5 DLL1 GDNF HBA1 DNASE1L1 BMP2 DUSP29 DENND4C MTMR1 PHF12 VAMP3 GPI KNG1 STIM1 MYOF DPP7 SMPX TMOD4 SCN8A EHD2 SLC38A2 IL15 CAPN1
TF C16orf82 SLC16A1 PRKN CKMT1A NOS1 IL1B EIF4EBP1 PPP3CA USP19 GATA4 AQP4 SCARB2 BMP4 TMOD1 DCD CAMP ERBB4 CDH2 PRF1 CDC42 NGFR CHKB DOK7 MAPK14
CCK TNPO2 PURB VCAM1 PITX2 PXN TCF3 LDHB DNTT PPP1R14A FGF6 LAMA4 DAPK3 NUMB UCP1 ST8SIA2 CDKN1C SKI TEAD1 PPP1R12A MARCHF7 C9 STX8 ILK CCNT2
SERHL SCARB1 MT-ATP8 CASP8 UCP2 ZYX RIPOR2 RCAN1 EIF6 SIRT3 SCN5A LGALS4 ANK3 SLC18A3 LDHC RTN4 SETD7 CRYGD MYH13 SHH HDAC5 RAC3 SMYD4 HSPA1A CCL2
SNAP23 RAC1 MRTFB COL6A3 STXBP4 GUSB PPP1R3C KLHDC2 APPL1 MMD SMYD2 COX6A2 OVCH1 ITGA2 SDF4 SMTN MMP9 CD59 GYS1 ADCY2 MAP4K3 LIPE F9 TEAD2 PTPN1
ZFP64 EGR3 SDSL HCN4 FKBP1C MLX MIR133B HSPB3 TSPAN7 CST7 KCNJ2 OSTN NEURL2 ICAM1 NKX6-2 COL13A1 TTR LAMA1 RAB4A NFATC3 MAP1LC3B FTO ASB15 OR2D2 JMJD1C
RAB8A MSC IGFBP2 DSP KIRREL3 LDHAL6A DCTN4 DEXI ELAVL1 NFKBIA IGHMBP2 MYBPC2 NPY LAMA5 SP1 ADRA1D MYL10 EPOR VEZF1 RFXANK TP53 SMAD2 PLIN5 M6PR NTS
USO1 PLA2G2A CDK2 MCM8 TCAP RCAN2 SLC3A2 SLMAP EDN1 COL6A2 MFN1 COX6A1 DACH2 RHOQ MRTFA PNPLA2 MYBPH LAMP2 VGLL2 TFDP3 LRRC41 PLEK F2 CREB1 TFB1M
HSP90AA1 NRCAM KCNC4 NSF UQCRC1 PKD1L2 PGM5 CHKA RPTOR TNFSF13B B3GAT1 FGFR1 CTF1 NDUFA12 SYNPO2 DDIT4 TNXA TNXB RBM14 EYA3 SREBF1 IRF2BP2 GBP6 KCNJ12 CAND2
CDK5 MYO1H NEK6 DCTN3 STAT3 CLTC HMGCR PTPN3 TMOD3 SDC4 DLK1 AGL A4GALT PRNP AKAP7 VCP CDK9 PPP3CB ERBB2 ESR2 ELK4 SUPT16H MMP10 ATP5F1B ABHD5
FABP4 MYO1C ATG12 PI3 MGAT4C MARCKS TWNK APAF1 TRPM4 CSN3 ADIPOR1 CCND3 EDA PARVB SOCS3 SUN1 FOXK1 TLN2 DUX4L9 CTRL BTBD1 RB1 PTK2 KLK7 DDX60
AP1M2 NAAA KRT77 TFB2M CELSR3 POPDC3 SLC44A1 SLC25A20 ROCK1P1 WNT11 NFATC4 OAZ3 CCNT1 CTSH KDR PTPA AP2M1 KCNQ4 TSPO H3-3B H3-3A HDAC1 FSTL1 CANX TGOLN2
MIIP ISCU RRM2B TSHR EYA1 AKIRIN1 MYL9 CXCL12 POMC TLN1 TFRC COL6A1 TGM2 BGLAP TXLNB PTBP1 KCNA4 GMPPB RBM24 MYH9 SDHB ADAM9 SVIL PIK3C3 TGFB2
SELENOW CAMK2G ESR1 MACF1 ADRB2 IL1A PHIP JPH2 GSR MTMR14 MED18 GPC1 KCNQ1 PPAN PSMC6 KCNJ8 KCNJ11 CEBPD SLC27A1 ASPSCR1 GAST CTNNA1 RHOD TACR1 GHR
IRX4 STX16 H3-7 ATP5F1A ABCC8 ARL6IP4 TMPO ROCK1 HJV RPL36 MPZ SHBG HSPA12A APOE FLT1 CCNK VAMP2 GDF11 COG3 FBXO2 UGP2 FOXJ3 CASP9 IKBKB FRG2
MYO5A TRPV4 FGF21 SUCLG2 PDGFB TUBA1A TRIM54 TH CCN2 CLCA4 EML5 PGD IGFBP1 GJB6 FLOT2 STX10 SBNO2 ANXA6 NDUFA9 B3GALNT2 ADAM8 COL19A1 MAPK8 LGALS1 PLIN1
RNASEH2A ITGB1 SLC8A2 CLEC3B ART1 PTH MSX1 EEF1A1P6 YARS1 CDKN1A VGLL4 AGAP2 PLD3 MME FGF4 ENO2 ANGPT1 MYL6B KCNN3 ENPEP DDIT4L THBS1 CTNNA3 PLAU ESRRA
EPO NR1D1 GRP FNDC5 PPARGC1B HLA-C GLRX2 ADA LAP3 VAPA IAPP GNAQ TNNC2 PLIN2 SLC8A1 SLC2A12 PTPN11 GRB10 BLOC1S6 MGP SMURF1 NRAP RAVER1 AKT3 CXADR
PLCB3 SLC25A11 SDC3 BECN1 TRPC7 DOCK1 RBPJ TRPC3 SMTNL1 CLCA2 AURKA DST GZMB DRP2 BGN CPT2 CNTN2 HRAS EGR1 CTSC RNF135 THY1 MAPKAPK2 TAF3 NEBL
CAMK2B CRLS1 SEMA3A WNT1 ID1 LEPR CAVIN4 SEBOX PPFIBP2 ATG14 COL15A1 PFDN4 FIS1 NOP56 SLC16A6 SLC16A7 HOXC10 MYL11 PHGDH HOXD8 SLN COX5B PLIN4 TBX15 GAPDHS
HOXC9 ADCY4 ADCY7 ADH1A SLC16A8 ADAM23 SLC2A6 SLC22A4 IVD ADCY5 CACTIN ADCY1 ADCY9 ADCY3 SRRM2 UBIAD1 PRDM1 ADCY10 ADCY8 ADCY6 LUZP6 THTPA MAPK1 TRAF6 TBK1
KRT2 NALF2 SLIRP CMYA5 YWHAG LPO NMUR2 GNRH1 PLEC KCNA1 ADSS2 FSHR PGR SLC2A5 XIRP1 KCNA6 DYNLT1 SP6 EIF2AK3 ESRRG DNAJC5 EHD4 LIPG LSAMP NT5C1A
SLC22A5 ADAM22 MEGF6 HOXC6 TXNDC9 ACADVL DNM1L CHST3 DKK2 KCNT2 AAMP ADGRV1 ESRRB NDFIP1 TNFRSF12A NOMO1 FSTL3 FOXO4 RAB35 MUSTN1 TST FLOT1 EPYC BCL2 NDUFS3
HNRNPU VDAC3 LMAN1 RBPJL ANXA4 BBOX1 PANX1 TERF2 CAMK4 ENGASE HOXA5 ASL HMX1 TRIP12 KTN1 IGFBP4 EHD1 PPP3R1 DKK3 ACAA2 RCN1 SRY CRCP FBL AGO2
H1-2 SYT1 POU5F1B TUBE1 SRSF3 KCNA2 NRG2 SLC16A2 HMOX2 SERPINA3 PRKCD JAG2 CALCRL DNASE1L3 KCNA5 NCOR1 CNOT2 HOXD9 ALLC GNPDA1 RBBP9 FBLL1 ID2 IDE
